Organism: Mus musculus
Source: Enrichr library MGI Mammalian Phenotype Level 4 2024
Set type: genes associated with a phenotype
Resource: http://www.informatics.jax.org/

Genes (14):
Rbp4, Opa3, Pou4f2, Optn, Fst, Lama1, Barhl2, Hr, Rpl24, Pax2, Pde6b, Bmp4, Ccnd1, Mettl23

Gene set: Thin Retina Ganglion Layer MP:0008507
